# NFYA (nuclear transcription factor Y subunit alpha) (part 4 of 9)

Organism: Homo sapiens
Source: GTRD 20.06
Method: at least one ChIP-seq meta-cluster of the factor in the promoter, -1000 to +100 bp from the transcription start site

Bound genes, continued:
TRIM23, ENSG00000221990, TBX20, SOX1, MAN2C1, C11orf21, GALNT16, ENSG00000198211, VTRNA2-1, MYBL2, KHSRP, BOD1L2, ENSG00000227271, SUSD2, COASY, TMEM208, NFYC, ACVR1B, KIAA1191P1, POLA1, ENSG00000259404, NCAM2, MHENCR, ENSG00000219682, LINC00618,
LRWD1, SSU72P1, TMEM59, ENSG00000259164, TUBB8P6, CACNA1G, ABCB5, AC108142.1, EPN2, ENSG00000248817, BICD1, C14orf132, SOX5, APOH, CCNI, HNF1A, PPIL3, ZNF75D, FAM111A, ZNF503-AS1, EIF4E3, ENSG00000258959, UBAC1, VN1R38P, CLDN6,
IRF6, LRFN5, TGS1, PGBD2, AK9, AC015726.2, AL022313.2, LINC01029, DKC1, ENSG00000267583, C8orf76, SNORD57, ENSG00000261886, TRAPPC8, C22orf46P, FAM131B, RNA5SP347, FBXO38, PJVK, AL158151.3, CD300LF, AC099753.1, CDC20P1, FSTL1, CNTN5,
ENSG00000224341, ROBO2, AMZ2, CORO1A, HSPA8, PTGS1, RNA5SP21, PPP1R13L, MUTYH, DNAH10, B3GNT7, AC068418.1, SERPINB8, AC106028.4, AF106564.1, RAD51-AS1, MARK3, KHDC4, NHLRC3, ZACN, PCYOX1, AL132857.1, AC020559.1, ENSG00000228056, PMEL,
ENSG00000184414, PIK3CA-DT, ZNF362, ENSG00000267314, ENSG00000230703, CSN1S2AP, ENSG00000276949, AC002511.1, USP10, SAP30BP, UGT8, PPP1R13B-DT, SLC25A13, TMEM218, ENSG00000235290, ENSG00000253234, MIR4733, PRELID2, SALL2, SDHAP1, JUND, MUC6, CCDC57, MIR4305, DNAAF19,
PACSIN3, RNY4P27, UCKL1, RAB3IP, PRELID3A, QNG1, PRPSAP1, CCDC122, AC005544.2, PTPRT-DT, RAB4B, JMJD4P1, SART3, ZNF506, ENSG00000236550, BMI1, NRG4, NIPSNAP1, BDKRB2, ZGPAT, ENSG00000255518, ENSG00000275071, ANKRD55-AS1, SETBP1-DT, CXorf58,
RDH11, PRDM5, TRIM60, ENSG00000251161, CAMK1D, ANKRD55, ERN2, PTP4A1P3, CCL4L2, FKBP4, GADD45A, RPSAP70, CRYGD, TBX10, CD47, ENSG00000245694, ENSG00000227803, SPATA1, NFKBIB, GAS2, LOC101927143, ENSG00000270604, ARHGEF2, ENSG00000273155, CNBD1,
ENSG00000237854, PRPF4, PRPF40B, FCHO1, VXN, KAT6B, ETNK1, DPYSL3, EDEM3, ENSG00000272662, RNU6-788P, SPART-AS1, ENSG00000272752, ENSG00000255965, KPNA1, REST, FAM171A1, ASF1B, SLC35B3, RP9P, SFTPB, ENSG00000259409, MR1, MUC20, MAPRE2,
EXO5, UBQLN2, ASXL2, UPB1, CCDC18, ENSG00000237499, SNX1, NOP35P1, DSCR8, ZNF778, ENSG00000261514, RNF227, OAZ3, CAMKK2, PGM5P3-AS1, ENSG00000223508, GDF5, ZNF718, PLEKHA1, UBAC2, AP001363.2, NEU1, RASGRP1, TMEM62, IRX6,
MT-ND4, COX11, RABIF, USP3-AS1, XRN1, THBS2, ENSG00000220483, SNTB2, LOC388282, RNA5-8SP2, ALX4, CDCA7L, ENSG00000227953, PAK1, CREB3L4, TTC39C, MIR451B, ENSG00000253879, NFATC3, SDK2, AL359182.1, ENSG00000233827, TIMELESS, GPSM2, TXNRD3NB,
LINC02552, BCKDHA, TRIM5, AC010333.3, ENSG00000255508, ASAP1, LINC01956, GLUD1P3, AC104389.5, LRFN2, PADI2, CLUH, ASAH2B, GAR1-DT, TMEM126B, CMTM4, HSD17B11, KCNQ5, FAM3B, ACIN1, LINC01628, PKD1-AS1, SCAMP3, ENSG00000270799, CLTA,
ZNF605, MSGN1, TAF8, LINC01833, ENSG00000276210, ENSG00000271849, ZNF395, ENSG00000260806, LIFR-AS1, MIR6794, ENSG00000234816, KIAA1755, ENSG00000124593, PANK3, QRSL1, SNORA73A, RNA5SP387, AP000821.1, MIR4497, IKZF1, AC012358.3, FAM174A-DT, KRT19, ANXA2, TRIM14,
AP001266.1, EHHADH, HIF1AN, ENSG00000250536, FAM221A, POU3F1, MATCAP2, SLC25A5, PARP10, NCR3LG1, ENSG00000282278, LOC791091, PTENP1-AS, NCAPH, EIF5, LINC01499, ICMT-DT, IGHV1-24, DPEP3, AC135782.3, TWF1, RPL17, RPL21P67, DDIT3, XRCC2,
PECAM1, KRT18P21, RN7SL525P, PRLHR, AC008060.2, HUS1, SNORA48, PRPF3, RAC3, RPL27A, NR0B1, SERPINB9, CCDC85C, YBX1P7, TMPRSS9, LOC124904890, CDHR3, ENSG00000237008, BNC2, ZNF518B, TP53TG3GP, CUL7, HTT, SCMH1, TUBE1,
ZNF862, ENSG00000178146, NDUFA5, ENSG00000183308, STXBP3, DNM1, MED4, KLK11, ENSG00000254621, VAMP1, AKR7L, ENSG00000244036, MYEF2, ENSG00000226510, GPANK1, DNAJC15, AACSP1, ENSG00000213904, ZNF837, LGALS8, COL20A1, OLFM2, TRPM5, FPR2, RPS6P23,
ENSG00000262633, MAPK4, ENSG00000227492, VPS13B, ENSG00000280046, GRPEL2, GPR19, EEPD1, TEKT3, KCNK16, DNASE1L1, R3HDML, ENSG00000267340, PPIH, TWF2-DT, ZSCAN5A-AS1, RETREG2, ATG3, CCDC171, ZNF775, CASC2, ATP5IF1, DYNC1LI2-DT, PABIR3, KCMF1,
ZPR1, C8orf88, NIFK-AS1, GLIS1, LYPLA1, TTLL13, ENSG00000259215, AC010319.3, FRMPD1, ENSG00000260641, ROPN1L, SNHG29, EPHX1, ITGAM, RAB35-AS1, ITFG1, SSR3, DOCK7, ARRDC4, CRYBG1, UBE2V1P4, ENSG00000259010, SLC75A1, ACSS1, SAP18,
KATNA1, MED15, TRAPPC14, CHML, ARHGEF9, PNMA8C, GNAQ, AC004052.1, LINC00642, RBM18, DNAJA2, NCF4-AS1, UBXN4, AC112907.3, IPO8, AC120498.8, ENSG00000230313, ENSG00000224467, H2AC14, SLC6A7, ACVR2B-AS1, CEPT1, LINC00857, AC100871.2, TSPAN9,
AC007384.1, NKIRAS2, SPAG5, ENSG00000256681, LINC01872, ANKMY1, CHEK1, ENSG00000249740, ENSG00000278894, ENSG00000269253, AC022167.2, Z99943.1, MIR378D2HG, ACTBP14, LOC100421385, GPR4, FEM1C, AP1S3, SPATA4, ENSG00000235021, ENSG00000279584, IBA57-DT, ENSG00000260338, ENSG00000266953, LOC105374629,
FYRD1, RIOX1, ENSG00000225264, APOM, ATG2B, SPAG8, C11orf42, LINC02090, RTEL1-TNFRSF6B, C1RL, SNORD115-29, MIR1237, ENSG00000259205, LOC100130612, OCSTAMP, PPP6R1, PATL1, LINC01411, CPSF4, CACNA2D1, SRP72, FAM133EP, SNORD26, SPICE1, TCTN1,
CFAP157, ZNF280D, MMEL1, AC002310.4, HERC2, FEZF2, NEK10, TRGV1, HK2-DT, OGFOD3, C4orf33, AL589935.1, DOT1L, C9orf85, NEUROG2, ABHD12B, ENSG00000262147, COQ2, CLIP4, RPL36AP48, SNORD83B, FBXO11, RNU6-1322P, DPP9, GPS1,
PPT1, PSMD10, ELOA2, LEPR, EPRS1, CAND2, TBCC, PRDM14, SLC5A5, AC008686.1, MIR6735, AC100781.1, ALDH5A1, PLA2G4C, IL4R, KIAA0040, AC098828.2, DLG3, ENSG00000272869, KMT5B, RPS2P7, AL596202.1, RPLP0, CCNK, SEC63,
TAT-AS1, TXNDC16, ENSG00000224807, AP001469.3, LINC01775, CALCA, CHST14, METTL23, RASAL2, ETV2, ERCC6L2-AS1, BEST3, ADGRL1, MIR1260A, PLXNB3, AC004233.3, RAD50, TTLL9, TRPC6P7, DPEP2, ENSG00000260650, HSP90AA1, EGFL8, FRG1BP, AGBL2,
IGHVII-60-1, KRT78, KCNQ4, DNAJB13, LAMB1, M1AP, ENSG00000239941, LCEP1, SSH2, ENSG00000226268, ENSG00000234233, SLC25A48, PRTFDC1, AQR, TMEM106C, DNPH1, ENSG00000225806, RN7SL55P, PITPNB, ST3GAL1, SLC15A4, CWH43, NPFFR1, LOC124900562, SP1,
AGMO, SNORD43, AQP6, KIF2A, ZNF397, IRAK1, SLC22A12, GTF3A, XYLT2, FEZF1, ENSG00000259088, HSF2BP, ENSG00000253582, CEBPG, SCARNA18B, RGCC, FGFBP2, ENSG00000225398, CRISP2, ENSG00000236269, KLHL36, IPO13, MAP3K11, INPP1, CSGALNACT2-DT,
C8orf34, NXPE3, ENSG00000262870, ACTL8, LINC02371, ENSG00000260081, FAM32A, LINC01275, CARMIL3, GPR75, BZW1-AS1, SNHG20, AC009229.3, ENSG00000278953, FAM3C, API5, MIR6853, C9orf78, AC011939.2, ARHGAP44, KRTAP12-2, POLR3GL, OPRL1, DOCK1, ENSG00000281039,
ITPK1, DVL3, CERCAM, MAGIX, AC008738.3, LOC124900430, PFDN2, SEPTIN7P9, AC139100.1, ENSG00000280355, MATN4, ANO7, ALDH1L1-AS2, SULT2B1, SMC5, SLC9A3-OT1, NLN, CUTALP, RPS12P18, ENSG00000270673, AC105393.2, ENSG00000250519, STAT6, METTL1, VPS51P10,
PFAS, CH25H, ZFHX4, PCDHGA10, GPM6A, HNRNPF, TTC13, RPL32, ENSG00000239523, RPS5, ENSG00000234350, CYP39A1, PCDH19, NT5C3A, ENSG00000214433, MIR548AW, PHF1, GRIK5, MRNIP, TNFSF9, GCNT1, CPZ, EAF2, ENSG00000259717, SYCE3,
LRRC3-DT, MOSMO, ENSG00000280426, ENSG00000279117, LINC00114, SCN1B, ENSG00000198948, FLAD1, FOXP1, ADRA1D, EIF2B5, LIN52, ENSG00000244153, TRIM67, SRSF11, BAHD1, ENSG00000249790, POLR3H, LOC100288073, THRAP3, AC105219.2, CACNA2D4, ENSG00000236790, RASGEF1B, EFNB1,
AP2M1, OR4G4P, RAB27A, XPC, ZBTB26, SGCA, C8orf58, PRKACB, TMEM221, RN7SKP9, STAT2, TEX19, ENSG00000237141, TNFAIP6, EBPL, IPO5, FBLN1, ATP23, NSL1, ENSG00000256349, TRAPPC2L, B3GAT3, DBNDD2, BTBD10, DNAH3,
AC079209.2, MT-ND3, TCP11, AC012360.2, UBR2, CHMP1B, ENSG00000223799, COLCA1, ALOXE3, ENSG00000232445, PCDHGB7, CYMP-AS1, HMCN1, ENSG00000232788, NR2F1, RAPGEFL1, HNRNPUL2-BSCL2, AC009086.2, NOX5, ENSG00000254481, CHST3, GPC5, KRT18P13, ENSG00000233656, IGDCC3,
FHL1, ZFAND2A, ZNF518A, CAST, C5orf15, FAM110B, LGALS3BP, CMTM8, TMEM198B, ENSG00000256030, MON1A, AK5, GLB1L3, SIRAL2, MIMS1, NAT14, DPY19L2P4, NIPAL4, MAFK, SEPTIN10, AC104123.1, KCNV1, COX4I2, GFY, TAMALIN,
PLEKHO1, PYDC1, ENSG00000232332, TOR1B, CDH13-AS2, ENSG00000242337, FALEC, ENSG00000260714, TMEM129, SIX2, NHSL2, AC002094.4, HJURP, ENSG00000183514, RHBDL1, KDM4D, POLR2K, PCM1, KCNA6-AS1, IFRD2, CLIP3, AC005779.2, RPS2P6, SHTN1, RNU6-708P,
CLK4, CD48, ZNF326, ZNF26, SLC22A16, GSX2, LOC107984918, MRGPRE, IL12A-AS1, LINC01993, ZNF17, ENSG00000253669, APPBP2, MIER2, NES, C3orf86P, FAM91A1, SEC1P, SMARCA2, CAPN5, YBX1, EIF2AK1, BDKRB1, ENSG00000198106, SCNN1G,
CDRT15P3, SACM1L, NBDY, ADGRL4, CENPP, RPL7P3, RPS15AP21, DNTTIP1, CDKL3, TMEM130, ENSG00000225039, SEC14L2, POP7, AC000403.1, AL591167.1, PLCL1, UPK3A, AC010542.5, ADCY4, ENSG00000224604, PDIK1L, KRTAP2-4, VDR, MIR3681HG, CYP11A1,
ZNF606, TMEM8B, RNF126P1, ATP2B1-AS1, PPARGC1A, ENSG00000214646, CLN8, ZNF165, TEN1, GRIN2D, ENSG00000279329, AL136164.1, AHSA2P, SUCO, POLM, FBXO41, AL359764.1, CHD9, ENSG00000188223, ENSG00000269095, ENSG00000279791, BICDL2, PPFIA3, ENSG00000254178, DYNLT1,
ANO6, LOC101928708, PBX1, WDR6, CYB561A3, ENSG00000267312, ZNF331, H3C9P, SLC27A5, N4BP3, DNAJB8-AS1, CA2, PTGDS, C3orf85, RHBDF1, KRTAP9-1, DUSP10, SORCS2, SNX16, PRSS8, CCNYL6, AC015819.1, NIPA1, CARD10, ZNF347,
PPP1R35-AS1, PKN2, ZNF704, ACER2, DENND3, ASAH1, ANKRD17, LOC124904795, MIEN1, PIANP, TMX4, HDAC11, ENSG00000258633, AC004466.3, NOMO3, PSMD10P3, GOLGA2P5, NHLRC4, MPP2, NLGN4Y, CLSTN3, ENSG00000274798, RPS2P40, WDSUB1, OSCP1,
TRPM7, ZFP2, ENSG00000253258, AL096869.3, SMARCC2, CAPZA2, ENSG00000233213, ZNF680, ZC3HAV1L, NAXE, RNF130, PDE3B, TMEM263, ENSG00000237352, CAP1P2, SSBP3, QPCT, GPD1L, C5orf34, AF111167.1, THY1, LINC01404, ENSG00000224366, CD28, HK3,
UNKL, RPL23AP54, ENSG00000256633, RXYLT1-AS1, ACOT8, ENSG00000277142, PSMD7-DT, IFTAP, URGCP, ENSG00000227371, ERFE, LOC124900320, RPL35, COX4I1, ENSG00000279222, ALDH3A2, TULP3, PURB, ZBTB14, G3BP1, POLR3D, GCLM, WDR17, PIP5K1C, ENSG00000259217,
ENSG00000282995, ENSG00000261423, CARHSP1, DNAJC25-GNG10, RPL21P29, PTGES2, DNAI4, MPDU1-AS1, ENSG00000228620, PTCHD4, TMEM203, RPL36P7, ZBTB32, ENSG00000257303, CENPW, GPR156, LTN1, ZIC5, ENSG00000277809, MIX23, ENSG00000257818, ATP6V1A, NIPAL1, ENSG00000237861, MT-RNR2,
AZIN2, CFAP161, ENSG00000255790, MTMR7, RPN1, CAT, ANKZF1, CCNJ, BX072579.2, CISD2, KANK3, ENSG00000249266, ENSG00000258990, MIR4515, PNP, U2AF1, AATF, TELO2, PRKCG, ENSG00000254953, EEIG1, CARD19, SNORD54, APOLTP, MIR625,
HLA-F, MARCHF3, METTL13, ENSG00000279296, ENSG00000277524, ENSG00000256407, METTL8, FAM171A2, ENSG00000260082, KCNJ1, ENSG00000231840, RAB33B, SMCHD1, TESK1, AKAP8, MED16, CBX6, MIR454, ENSG00000274167, FBXO32, OR51A6P, FTMT, POMZP3, AC002456.1, SPTBN5,
ENSG00000256704, ZSWIM7, ENSG00000280852, TSPAN12, TMTC1, PSMB8-AS1, LOC105372435, CIROZ, TNPO1, FOLR1, ENSG00000215368, CIMAP1B, SH3GL2, RNF8, SNHG10, ENSG00000167774, SPCS1, AGK-DT, LINC02757, MRPL32, MIR6825, ARHGAP27, MAN2A1, AAR2, CNPY1,
ENSG00000220583, HYCC1, C2CD2, AC087623.1, KCNG1, CCNY, MIR4638, ENSG00000217950, RABGGTB, TNS2, RPS24P12, ENSG00000237415, C1QTNF5, EPB41L5, UEVLD, IER2, ENSG00000260572, HHIP, SPATC1, SGF29, CCNA2, MRPL10, LMBRD2, AGTR1, PLK1,
HAUS4, LOC100287243, FBXO9, LRIF1, NLRX1, ENSG00000261197, KCNS1, C4orf36, RIN3, MIR3137, MGLL, HERPUD2, IRF2, RPL23AP21, TREX2, ALOX12B, FAM120B, MFN2, TIMM13, EIF3E, VAPA, LOC730668, KIF23, CBY1, STYX,
UNC50, MOB1A, REPS1, RNU1-151P, PCNA, AC064836.3, SMPD4, ENSG00000248795, JDP2, KCNA5, SLC23A2, PLAA, C2, ENSG00000255663, CRNKL1, SERTAD3-AS1, SPECC1L-ADORA2A, LIPG, THAP6, TNKS, ENSG00000212978, CAPN3, PTPN13, AC243547.2, CATSPERQ,
PPP1R16A, ZNF202, UBA6, LINC02018, DLEU1-AS1, ENSG00000277269, ZBTB8A, TRAV29DV5, AC009093.2, SNRPN, PTGER3, NTMT1, CR559946.1, ENSG00000272135, AC005726.2, RNVU1-3, TMEM273, ASAP3, GRHPR, CCDC121, RNF208, FGD5P1, SLC9A2, RNF26, HOXA5,
CTDSP2, NMD3, ENSG00000279326, MLLT10, XKR6, NUCKS1, LOC442497, ENSG00000179101, DUSP22, LITAF, LINC00863, AC093484.2, NPY2R, ENDOD1, SYN3, LINC01606, TADA3, LINC01134, ENSG00000267416, AL390860.1, AC099811.5, MAPK8IP3-AS1, DANCR, LPIN1, HLA-DRA,
PPCDC, CCDC188, H2BC14, CAB39, RMP24, SLC16A14P1, U2AF1L4, ENSG00000258674, SNORD3J, INO80B, TMEM265, GFOD3P, LINC00942, POLR2J3-UPK3BL2, PDE5A, TRAPPC11, ENSG00000254294, BCS1L, AC083806.2, ENSG00000230039, SLC39A10, C2orf68, NME9, TEX26, ENSG00000253695,
OMA1, GSN-AS1, TENT5A, AC009950.1, GPR137, COL4A3, ENSG00000250330, IQCB1, ENSG00000261002, TGFB1, ACTR3, AL392172.1, MT-ND2, PPIE, PHF21B, AL121944.1, KRT7, CUTA, FAUP3, ARSI, ENSG00000277694, MIR4258, GPRC5A, GIT2, ADGRG2,
HERC6, LITAFD, EYA1, GAB1, ZNG1B, MIR4434, P2RY10, BCR, AC138932.2, ANKRD13D, WDR87, STARD3, TUB, GALR1, SAP30, MAP4K2, SNORD49A, HELQ, CNST, C12orf57, ERCC1, TPI1P2, CTF1, ZNF511-PRAP1, ENSG00000225674,
YWHAG, SET, LYRM9, MFAP2, FAM234B, APLN, ENSG00000203616, FCRL6, RPL26L1-AS1, METTL2A, CLVS2, ENSG00000259700, ERBB2, ENSG00000253204, ENSG00000271380, ZNF460, ACAP2, CRIP2, ENSG00000268364, ZNF569, AC020558.2, CACNG1, RNA5SP103, LINC02818, BTN2A2,
CCNF, GCKR, ZNF432, ENSG00000283403, ENSG00000250115, RNY3P11, PSD3, LINC01778, ENSG00000258384, GPATCH4, ZHX1-C8orf76, LINC01262, MT-RNR1, ENSG00000169093, SHE, WDR4, UBE2S, LINC00301, ANKRD27, AL691459.1, BAHCC1, RHBDF1P1, ZCCHC4, GTF2A2, SLIT3,
ENSG00000235083, ARHGAP32, RECQL, HSP90AB1, LOC124901619, AL592295.4, MATN1, NAALAD2, ENSG00000266013, ENSG00000280991, ESRP1, SFTA2, LINC02069, ENSG00000256982, TMC5, AL121906.1, BCKDHB, AL589684.1, YPEL5, AL645608.8, OGDHL, BHLHE41, CWC27, DNM1L, SNHG5,
MIR4314, CD63, FAM86KP, SFT2D2, MED26, TTC7B, ENSG00000258469, LTO1, CCL5, HGSNAT, DDX31, ETF1, IFI27L1, MARVELD1, ASPG, LPL, ATP2B4, CNOT4, ANKRD63, MIR6500, PRKAA2, TMEM131, MPV17L2, SMAD4, HSD17B8,
SRSF8CP, RIPK1, IL18BP, ZNF516, DYNC2LI1, ABCG5, AC004920.1, RPS2P4, ENSG00000233225, RAB9A, ZNF787, CLDN10, CRIPTO, ZNF816-ZNF321P, RNF32-DT, ZNF213-AS1, RANBP17, ENSG00000204872, MYO9B, FAM171B, ENSG00000213866, MORN1, TRGV3, CU104787.1, MTARC1,
PALB2, AC022144.1, MAP2K3, ZNF714, LINC00466, AC114488.3, ZC2HC1C, SLC25A23, DZANK1, EPCAM, DCP1B, AC027243.1, KLK13, NSMCE3, MCRS1, PPA2, AL009181.1, RALBP1P1, ENSG00000270282, DNAL4, OCA2, CD99P1, LOC105371824, ARX, LINC01484,
FKBP6, AL158152.2, TET3, AC114271.1, TMEM255A, EIF4E2, ARHGEF28, FCHSD2, LENG9, KIFC2, CATSPERE, BOC, NTRK2, AC008735.2, ERICH6-AS1, RLIG1, LCMT2, ZNF702P, KLRD1, HDAC7, AC027682.5, LOC105375878, ENSG00000236677, ENSG00000255432, LOC100421658,
IGLV1-51, ENSG00000224458, SLC7A9, ASCC3, SINHCAF, TMEM53, ABCG8, LINC01574, ALDH16A1, RNF157-AS1, KCNH8, TMEM147, EGLN3, SCN3B, RABGAP1, RING1, RIMOC1, RAB44, PLEKHG1, ZFYVE1, ENSG00000259577, CA11, ENSG00000259943, GRM5, ANAPC11,
TP53TG5, ENSG00000237716, GCC2-AS1, APH1A, ENSG00000283686, DOLK, ZMYND8, FBXO47, ENSG00000230555, ALKBH2, AL031848.2, ZMAT5, CDT1, ENSG00000226856, ENSG00000230084, CNOT8, ENSG00000236021, GJC2, CEP57, IGF2BP2, AC078929.1, ACTR5, ENSG00000213060, E4F1, WWTR1,
HSPD1, GCC1, VPS18, ASB13, CHIC2, ENSG00000280233, LPCAT4, TUBA1A, ENSG00000259080, C3, MIR365BHG, SSBL5P, ENSG00000259424, HIGD1A, UNC79, MAPK8IP2, AC068790.6, CISD1, DGCR8, RPSAP31, CX3CR1, NBPF14, IGHG4, CNOT11, FAM114A1,
ENSG00000271385, SLC38A4, CADM4, ENSG00000265888, ENSG00000269153, RN7SL736P, NCK1, ENSG00000255872, TTC14-DT, ENSG00000233695, CLDN14-AS1, ARHGEF12, RTN1, AP001160.2, DDX1, SORCS1, ENSG00000283635, IRGQ, TRIM7, AC092720.1, ENSG00000225885, RNU4ATAC, AC011479.3, AC078802.1, ENSG00000279276,
ZBTB46, ENSG00000273049, LINC02932, GPR141, ENSG00000171714, ONECUT2, AC135782.2, FBN1, DNAJC4, AC069285.2, RALGAPA2, ENSG00000214534, ENSG00000271727, CCNE1, MPDU1, OXCT1, MIS18A, NALCN, PSMB6, ATMIN, LAMC3, LYAR, ENSG00000283151, ABCD4, SUCLG2-DT,
LOC124900426, LMNB2, LRRC59, ENSG00000272154, LCMT1-AS1, CYRIB, MARCKS, ARMC6, IRAK3, WDFY4, ENSG00000237584, TCTN2, AC135050.3, FOXN3, ENSG00000168852, AL512506.1, RAB3IP-DT, TIA1, HPS4, GIMAP1-GIMAP5, AC084756.1, ENSG00000276685, ZNF556, RNASEH1-DT, LOC400627,
MIR4665, ENSG00000232298, ENSG00000267179, ENSG00000217783, AC018553.2, CTNND1, ENSG00000257327, MFSD2A, RNA5SP19, ENSG00000236352, MIR4803, CTPS1, PHC2, MYLIP, AC068473.5, LSS, MNX1, ENSG00000274864, GEM, PTPN23-DT, POLR2J2, ENSG00000257808, DLL4, TFCP2, ZNF365,
POLB, IL12B, RBAKDN, CEP126, ENSG00000237351, ENSG00000258311, MYBPC2, FNIP2, RNVU1-21, KLHL12, NICOL1, DNAH17, ACTN1-DT, ENSG00000253266, ZNF148, LINC01972, SLC18A2-AS1, PI4K2B, ITGBL1, ENSG00000235546, GALNT13, CYP2F1, SURF2, KCNQ1OT1, CPAMD8P1,
KIAA0232, STK10, LOC124905134, APBA2, ICAM5, QDPR, LOC124900469, GCNT2P1, AC244517.4, HLA-DQA1, PAQR9, ENSG00000226200, HLA-B, ARRDC3-AS1, RPIA, SERBP1, LINC03002, KMT5A, PIGH, LINC00513, MYL9, TPBG, MCOLN2, SLC25A21, ENSG00000265743,
ENSG00000218018, ENSG00000237945, KLC4, ENSG00000282527, FRMD1, SKIC2, HGH1, SPATA2L, ZSCAN31, EEF1A1P23, ENSG00000204060, KATNBL1, LINC02029, MIR132, TMEM269, CAPZA1, ENSG00000270745, ENSG00000274520, AP003059.2, OAS2, FZD10-AS1, ARFGEF2, LRRC41, NR5A2, ENSG00000213383,
PAX5, RPS8, WDR41, UBE2E2-DT, PRR23E, AC104564.2, STMN1, PON2, RAC1, AL031432.3, HLCS, CKLF, URB1, PANK1-AS1, CRHR2, DDX47, CFAP61, AL139424.1, AC084125.4, AC254633.1, KIF11, SLCO2B1, SLCO4A1, NDRG1, SLC35D2,
SGCB, PDIA6, HLTF, PPIA, RHOBTB3, ZDHHC6, STXBP5-AS1, GPR3, PLK3, CPNE8, LAMP1, SHB, SPOPL, FAM131B-AS2, NTNG1, SIGLEC7, TMEM204, GTF2A1, RPL28, RNASET2, SPTB, PAIP2B, TOPBP1, ENSG00000254215, LRRC27,
LOC105369147, ENSG00000205622, SNAPC5, MIR4535, ANKEF1, MIR6753, OSBPL7, ZNF879, TNFSF11, ENSG00000265342, STAG3, MYBL1, HMMR, SLC25A33, ENSG00000226977, ENSG00000279422, KIDINS220, BRAP, DAP3, UBE2J2, IRF4, LOC105369728, CD33, PBXIP1, AC128709.1,
DMRTA1, ZNF44, RPL7AP8, IGHV3-6, ENSG00000235500, IL13RA1, FAM151A, ENSG00000254518, AP001596.1, OSGEPL1-AS1, MAFG-AS1, ZNF675, FCER1G, OAZ2, AC004771.4, SH3RF3, USP7, LINC01929, ENSG00000270889, RNF25, ENSG00000182109, DGKZ, TSNAXIP1, GNAT1, PTP4A3,
ENSG00000261864, INAFM2, ZNF285, TCEANC2, ARHGAP18, CLCN4, PASK, ENSG00000273796, ENSG00000241859, WASL-DT, HOXA1, ACADVL, TRIM47, FBXO3, B4GALT1-AS1, NAA40, MIR4500HG, SAMD14, ENSG00000244627, RPL5P26, AC020978.4, NEK7, FBXO43, LOC124906379, NAV1,
IGLV1-41, LRRC37A11P, ARRDC1, LINC03021, ENSG00000255139, KDELR1, LOC101929536, HOXD11, WNT7B, AC007663.4, MALRD1, LSP1, KIN, MIR99B, MIR4674, TIGD3, ENC1, ENSG00000280035, VSTM5, RYR3-DT, ENSG00000262400, NENF, PRICKLE3, MAP3K13, HRH1,
PHACTR3-AS1, MEPCE, TP53AIP1, LOC124904411, LOC100419739, VEZF1, AC008403.3, CFAP68, PHF2, ENSG00000267120, GNA12, RNF14, BCLAF1, FGF2, TBL1X, ATG13, RNU6-768P, SPATA7, KRABD5, SMIM19, GLTC1, AC106028.2, RNU6ATAC32P, ARF6, ENSG00000275559,
MIR6745, FA2H, AC022098.2, ZSCAN12, GTPBP2, RAB17, ABI3BP, SIDT2, ALYREF, TSPYL2, AC061961.1, S100A15A, GLOD4, ATXN1L, THOP1, IGHD4-11, MAP7D3, ENSG00000215734, AL356055.1, EIF2S3, HADH, MYCBPAP, ENSG00000280215, TACC3, FBXO25,
BDH1, PTPRD, TECPR1, YAE1, AL357314.1, ENSG00000279009, RPS6, RB1, ELMO1, LINC01128, SMYD2, AL138767.1, MRPS34, LOX, ELMO3, AL355297.2, AC104564.4, GNAO1, LOC105372710, LMCD1, AC002472.1, CD164L2, UBE3C, RAP2B, SELL,
CST13P, AC091965.1, RNPC3, ENSG00000224311, KLF10, TEDC1, H4C6, ENSG00000268230, DUX4L16, IFT38, EIF2AK3-AS1, ESF1, RN7SL757P, SLC19A3, DGUOK, TRIM69, PNPLA1, C1orf53, PCDHA10, IFT20, PDE7A, GGTA1, CAMK1, CAMK4, MAP3K3,
TMC1, CTSZ, LINC00343, FSAF1, PGAP6, PPP3CB, RGPD8, FBXW2, AC130415.1, SLC25A15, MOK, ENSG00000273025, H2BC5, CUL3, AP000757.2, AC008764.7, SFMBT2, ENSG00000271180, SP7, SYT15B, ENSG00000227135, CEP15, ST6GALNAC5, MRPL36, MISO1,
LOC100505942, C19orf25, FAM21EP, GUCD1, SUN3, VPS39, FASN, RBBP8, C6orf52, MARCHF8, AC093871.1, AC010913.1, XRCC5, ZNF511, EDC4, ACP4, DDIT4, DGKK, TSC22D1-AS1, SRI, LMAN2, CDHR2, ABCC5-AS1, ENSG00000277357, CCDC3,
ENSG00000204685, H2AZ2-DT, MIR5087, DYNC1LI1, HMGN3, PNPLA7, CEACAM16, ENSG00000235354, SLC26A6, CD79B, MCCC1, CXCL1, ENSG00000264845, AC087863.2, ENSG00000213453, AK1, ENSG00000262304, ZBTB7A, ENSG00000256377, LOC105370670, IGSF11, DHDH, STK38, ZNF276, ACSL5,
PDE11A, TENM4, ENSG00000279455, ENSG00000223602, IGF2-AS, PRIMPOL, ENSG00000235280, MIR6718, DDX51, AMMECR1, ANXA3, CXCL14, SIX1, PROK2, GNG2, GAS7, ENSG00000256035, ENSG00000280087, NPAS2, FBXO15, ALG8, SEC61B, GTSE1-DT, DYNLRB2, ENSG00000250863,
TNFSF13B, TOR1A, ZNF487, ZNF267, PSMB5, ENSG00000237580, FGFR2, SRP19, SLC25A25, RNA5SP47, ZNF318, PTPN9, AC018730.1, RUFY2, RNA5SP298, MOAP1, TYW1B, TEX41, OGFOD1, MIRLET7I, APLF, FGF17, LAMTOR2, LILRA1, ENSG00000250727,
CCK, ZNF790, PLB1, TEKTIP1, ENSG00000279708, ENSG00000225400, P3H4, CETN2, GPR65, NAA80, MRPL55, ZBED6, SNORA61, AL390066.1, DMWD, SLC30A4, SAR1B, SHH, LINC01159, ENSG00000256007, ENSG00000273628, LRRC47, LRRC34, TMEM50B, ARL4C,
TAF1C, ZMYM3, ADD1, APOC2, AC087392.5, ENSG00000228125, AC090607.5, TMC8, MIR4634, MED1, RANBP3, NOMO2, GFM2, HS2ST1, CARMIL2, VPS35L, EXOG, ENSG00000272647, DPM3, CRIPT, DPY19L1, POLR3E, PTBP3, ENSG00000276116, S100A4,
RAB5C, MIR4323, SLC20A1, EMP2, ENSG00000270858, DYNLT4, EPAS1, PIK3CB, MEST, AC079949.2, MARK2, CST5, ENSG00000250316, RPL23AP22, HPCA, ENSG00000254635, PEX14, ENSG00000275589, ESRRB, KCNC4-DT, HMGCR, AC007491.1, WWP2, ENSG00000253885, PTPA,
ENSG00000233183, NUMBL, COA5, RABEP1, SCAI, ELP6, ENSG00000271340, EPS8L1, GASK1A, AC007563.2, ASNS, ENSG00000224888, AC006111.1, CCDC71L, NR4A1, ORC1, MELTF-AS1, HOXB3, ASXL3, HDAC8, GNA15-DT, LINC01097, TRIM62, ENSG00000259863, RPS4XP16,
AZIN1, SELENOV, HSD17B14, FIRRM, ENSG00000230097, AL157832.1, SLC16A3, DAGLA, CCDC78, RNA5SP175, UBE2K, CRTAC1, LOC107984948, SEC23A-AS1, ENSG00000225173, ENSG00000225774, ZBTB20, PMS2P4, TPPP3, MIR5192, PIP4K2C, ENSG00000228737, AL049780.2, FSD1L, NMRAL1,
ZBTB48, ZNF507, RN7SL734P, DCTPP1, AATBC, ERCC3, CA3, MAF, CHCT1, ATP4B, AL009050.1, MIR1343, TXNDC9, CCDC138, VWA2, ENSG00000260899, ENSG00000197912, NXN, ENSG00000273142, AC027601.4, FIG4, TESK2, ENSG00000258691, DHRS12, NELFE,
AL031595.3, AC005332.1, ENSG00000259357, FOXN2, ARHGDIG, TSEN15, ADCK1, TACO1, WNK4, ENSG00000278004, AGGF1, IL11RA, ENSG00000250654, SMIM17, MT1E, SLC46A2, LINC01260, POLR2F-AS1, CENPU, SKIC3, ILRUN, AC010201.1, PRKCI, BRD10, MACROD2,
PLEKHF2, ANKRD53, AC079384.1, AAAS, MSANTD2-AS1, CD83, ANXA2R-AS1, EPB41L1, ENSG00000278621, NAB1, HOXC6, LINC00391, AP1M2, C22orf39, CEP250, CAMKK1, TTC23L-AS1, R3HCC1L, SCAF11, ABHD13, AC005332.4, PDZD8, PYURF, NDOR1, CHCHD5,
SAXO6, ARF1, ENSG00000280440, PDE4DIPP6, ENSG00000259464, ENSG00000141979, TMEM154, GREM1-AS1, FFAR1, ABO, AL353708.3, TMEM37, ZNF512, NSUN7, EIF4H, SCG5, AC096536.2, PCOLCE-AS1, SURF1, ERICH3, LINC02609, AL162424.1, TXNDC11, HSD11B2, MCM3AP-AS1,
GMIP, BMP3, ITGA11, LRP11, ENSG00000280417, KCTD2, ENSG00000240246, ITGB1BP1, ENSG00000250292, CUL4A, ENSG00000241353, KCNQ3, DMRT1, AC040977.1, RNF212, LOC100420423, PLEKHG5, KRT18P56, COPS8, ENSG00000261717, RPLP1, AC084871.1, GLUD1P2, ENSG00000280916, NFE2L1,
OS9, NUDT19, TMX3, ENSG00000272205, SLC41A3-AS1, ENSG00000267570, MYOCD, MIR1275, APOBEC3G, CTC1, TXNRD3, NRGN, ANHX, TMEM143, KLHL9, ENSG00000273297, PIGN, SAPCD2P4, HILPDA, VPS41, CENPCP1, TRPM4, AL133368.2, CTSC, ZCCHC17,
IMPDH1, JPT2, ENSG00000279086, SLC12A5, LOC101929270, YIPF3, BPTF, AP003100.1, URI1, LINC00602, FRMD6, PDE7B, UBA6-DT, ZPBP2, SYNGR1, ENSG00000257582, FOXH1, NLRC5, AL592071.1, ENSG00000236617, MED24, AVPR2, ZNF860, MRGPRX2, AP1M1,
PROX1-AS1, ZFAND3-DT, ENSG00000215572, MAST2, STAG3L1, APBB1, TAF9B, HPRT1, RDH5, VWA5A, CDK2AP2, CPB2-AS1, MIR153-1, FLJ33534, ENSG00000258568, ENSG00000253920, HOXA9, ENSG00000283117, ENSG00000254727, TUB-AS1, DDX59-AS1, DTX4, RNFT1-DT, CHP1, C1QTNF9,
CDH8, TNK2, ENSG00000277460, CRYAB, ITGAV, AC090527.3, CHST1, AC020910.5, SLC7A5, GMCL1, NDUFS3, LINC01728, MIR30C1, AP001619.1, MAD2L2, H4C5, CCDC34, AC021678.2, MRPS6, TBK1, ZNF683, ENSG00000246982, SHLD2, KDM5B, ENSG00000229940,
RNU6-821P, ERC1, LINC03082, PLRG1, TTC31, ARG2, SP9, SHLD3, MEMO1P4, AC007463.1, DHRS11, INO80C, AL354813.1, BRF2, MMGT1, DACT2, AC117394.2, ENSG00000264029, SEC16A, ENSG00000273433, POFUT1, MIR8053, CCL23, CARNMT1, FIS1,
ENSG00000255093, ENSG00000217805, NSUN3, ENSG00000233347, AXDND1, MIR941-1, CARMIL1, ABHD15, KIF26A, SMARCAL1, RNFT2, TRMT6, SLC25A1P5, HMX3, IGHV3-48, LOC103344931, EVPLL, GPSM3, AC099681.2, MECR, NXPH1, LOC124900521, DNM3, RNF169, NFIL3,
ARHGAP28, HPS1, ISCA1, NT5M, PHPT1, RAB31, ABCG1, DLGAP2, SF3B3, LOC107986277, CCNJL, VMA22, SELENOW, ATXN10, SNORD25, ZNF134, KCNN1, ENSG00000175170, DDX50, EGR3, TGFBR2, PLEKHF1, ENSG00000226863, ENSG00000253887, PDZD4,
ARL2BP, SLC39A13-AS1, KIAA0930, MIR9-1HG, CLSTN1, LTC4S, TUBA4B, NBR2, LARP1, GRIK1-AS3, N4BP1, GPX7, COMMD6, SLC25A42, CACNB4, SLC10A7, ENSG00000255054, GPATCH11, ST8SIA5-DT, COL1A1, MAPK1IP1L, SDHAP2, PARK7P1, ENSG00000159216, GTF3C3,
NEURL1B, ENSG00000214820, FURIN, AC069148.1, WDR26, DPH5-DT, CYB5D1, MT-ND1, CHMP4B, HEATR5A, ENSG00000235095, CEP68, ENSG00000254064, GOLGA8B, SYNDIG1, HDAC2, TMEM161B, ACTR8, ENSG00000263017, MTM1, BUB1B, LOC105372971, ASPA, C5orf63, XPNPEP3,
MT-TP, ENSG00000270846, NCKAP5-AS2, HEXIM2-AS2, IFI30, ENSG00000258440, HEATR3, SQLE, UBAP1L, CCBE1, TUBA3C, SLC41A2, SEPTIN7P2, ZDHHC15, RNU6-1306P, MAP4K1-AS1, INO80B-WBP1, ENSG00000248725, MANF, SAT1, L3HYPDH, AGAP3, RSPH6A, AP1G2, HAL,
AP003071.3, ENSG00000237236, TRIM40, CCDC68, MT-TC, FRMPD2, LINC02043, NDUFAF1, B3GLCT, AC097358.2, AL158835.2, PEDS1, ENSG00000223505, PXT1, UBA52, AL139246.5, SLC4A11, LINC01523, KIAA1217, IFT88, ENSG00000231808, LINC02253, AC092535.4, RPS21, ENSG00000249372
